growth factor receptor binding
Caenorhabditis elegans, Gene Ontology annotations

Binding to a growth factor receptor.

Identifier: GO:0070851
Parent terms: is a signaling receptor binding
Child terms with annotated genes: fibroblast growth factor receptor binding (2); epidermal growth factor receptor binding (1)
Aspect: molecular function
Evidence codes: IBA biological aspect of ancestor

Genes annotated directly (1):
- pvf-1 (Platelet-derived growth factor (PDGF) family profile domain-containing protein): enables, IBA

Further genes annotated to more specific terms (3):
- sem-5 (Sex muscle abnormal protein 5)
- let-756 (Protein let-756)
- rog-1 (IRS-type PTB domain-containing protein)
